phosphatidic acid transfer activity (GO:1990050)
Mus musculus, miEAA, GO Annotations indirect mature

microRNAs (8):
- mmu-miR-181b-5p
- mmu-miR-30e-5p
- mmu-miR-34b-5p
- mmu-miR-466d-5p
- mmu-miR-466i-5p
- mmu-miR-466k
- mmu-miR-466l-5p
- mmu-miR-9-5p
